# MYBL2 human tf ARCHS4 coexpression

Organism: Homo sapiens
Source: Enrichr library ARCHS4 TFs Coexp
Set type: genes whose expression correlates most with the named gene across public RNA-seq samples
Resource: http://amp.pharm.mssm.edu/archs4

Genes (299):
PRMT5 MKI67 MTHFD1L EIF5A KHSRP CDC45 EEF1G HASPIN RACGAP1 SAE1 KIF2C LARP1 PA2G4 CHERP UBE2S ENTR1 CCNF AHCY MRPS2 SNRPB ZMYND19 KIF22 SMC4 NUP210 ZBTB12
HDGF CNOT1 CCDC86 CHAF1A RAC3 SERBP1 MDC1 XPO5 PPP1R14B TRAP1 FEN1 AARS1 SF3B2 SLC1A5 ALYREF CLUH PPP6R1 DAZAP1 PARP1 DHFR ARHGAP11A TACC3 CAD HJURP KIF4A
EIF3C NCAPG2 PRPS1 RABL6 MAZ DDX23 GANAB CDT1 UBA2 TONSL IPO5 PRPF19 RFWD3 PHB2 YARS1 SCRIB CDK2 POLD1 URB2 U2AF2 TFDP1 NT5DC2 SPAG5 TPX2 IPO4
PYCR1 NELFB PGAM5 ATXN2L CDC20 GATAD2A WDR5 SMPD4 FUS NUP205 PRCC RECQL4 CIZ1 TUFM MCM5 MYBBP1A UBTF SF3B4 HNRNPM AURKB PES1 TYMS NONO SETD1A C1QBP
RAVER1 SNRPA POLA2 CENPO BOP1 HNRNPUL1 SPINDOC SHMT2 STIP1 ANP32A CARM1 MCM2 HNRNPL SMG5 CCT3 PRPF8 NSD2 SMARCD1 MCM7 CDCA5 TRAF7 EDC4 PCNA ATAD3A ILF3
CHTF18 HIRA UNG ATAD3B NEMP1 SSRP1 NCAPD3 UBE2M LIG1 IQGAP3 MCM4 TOMM40 BUB1 UPF1 HNRNPA3 MRPL4 RRM2 SNRNP200 SRM NCAPG MCM3 LONP1 PSME3 CDC25A VARS1
NACC1 GCN1 RANGAP1 SLC4A2 CCAR2 RUMY4 TIMELESS NUP153 DUS1L LMNB1 INTS1 CLPTM1L GTF3C1 CEP85 HNRNPF SLC25A10 RPS2P5 NCAPH RPSA CCNA2 DHX9 BUB1B WDR4 EIF4G1 PAICS
RPLP0 CCT4 YBX1 EMD PRMT1 ORC1 RNF40 CKAP5 RPS17 CSE1L UBQLN4 TCF3 SMARCD2 CTPS1 SND1 DDX21 IRAK1 SRSF1 SMARCA4 RPL29 FOXM1 DDX11 STRN4 NME2 FBXL19
TUBB4B SF3A1 ETF1 ATAD2 PHB1 POLE LMNB2 DHX37 NAA10 PABPC4 RPL8 NUP188 TAF15 MEN1 SF3A2 KPNB1 PRELID1 PKN3 MRPL37 CCT5 RANBP1 FKBP4 XRCC6 SAPCD2 KIF11
TICRR TRIP13 H2AX NPM3 PPAN PPM1G EXO1 SMC1A PLK1 INCENP SMARCC1 CCT7 ZNF598 NOP14 NOC2L RPS2 ESPL1 PDCD11 TMPO HSPD1 RPL7A HNRNPAB SRRT CLN6 PELP1
HCFC1 TTLL12 POM121 RPL4 TEAD4 RAD54L HDAC1 MTA2 DYNC2I2 PHGDH RUMY3 NLE1 PRKDC NSUN2 RCC2 KIFC1 KDM5C NCAPD2 PSMD3 FANCA HNRNPD MRPL12 PTBP1 PKMYT1 NOLC1
MTA1 TCOF1 ZNF282 POLRMT PPP5C RRP1B EIF3B ZWINT FANCI KIF20A TCF19 CDC6 TROAP PRRC2A RCC1 DDX54 SENP3 E2F1 EEF2 SF3B3 MCM6 THOP1 USP5 JPT2
